# Cataract congenital with microcornea or slight microphthalmia

Organism: Homo sapiens
Source: Enrichr library Rare Diseases AutoRIF ARCHS4 Predictions
Set type: genes associated with a disease
Resource: https://amp.pharm.mssm.edu/geneshot/

Genes (200):
ABL1, ADCY6, AFF4, AGAP3, AMOTL1, ANKRD52, AP3D1, APP, ARHGAP35, ARHGEF11, ARHGEF17, ARHGEF25, ATN1, ATP2A2, ATRN, ATXN2L, B4GALT2, BACE2, BAG6, BCAR1, BPNT2, CABLES1, CARM1, CD276, CD63,
CD81, CDC42BPB, CDC42EP1, CDK16, CDK2, CEP170B, CHD4, CHERP, CHPF, CLCN7, CLTC, CLUH, CNOT12, CRTAP, CSNK1E, CTNNA1, CTNND1, CYTH3, DAB2IP, DAG1, DCT, DDB1, DOCK1, DVL1, DVL3,
DYNC1H1, EEF2, EIF4G1, EPB41L2, ERF, EVC, FAM168B, FBXL19, FGD1, FKBP10, FKBP9, FMN1, FUBP3, GANAB, GCN1, GPR107, GTF3C1, HCFC1, HDLBP, HERC2, HMG20B, HMGXB3, HUWE1, ICMT, IGSF3,
ILF3, INCENP, INTS1, IPO7, IRF2BP1, ITGB5, KCTD3, KDM5C, KHSRP, KIF13A, KIF1C, KIRREL1, LAMB1, LAMB2, LAMC1, LARP1, LMNB2, LONP1, LZTS2, MAP4, MAZ, MBD3, MEGF8, MICAL3, MPRIP,
MTCL2, MTOR, MXRA7, MYH10, MYO1C, NACC1, NAGLU, NAV2, NCKAP1, NCOR2, NDST1, NEO1, NFE2L1, NOMO1, NPLOC4, NT5DC2, OBSL1, OCA2, PIK3R2, PLOD3, PLXNA1, PMEL, POLR2A, PRPF8, PRRC2A,
PRRC2B, PTK7, PTMS, PTPN11, PTPN23, PTPRS, PTPRU, RAB11FIP3, RAD23B, RAI1, RHBDF1, RNF40, SAMD11, SAMD4B, SASH1, SCAF1, SCARF2, SCRIB, SELENON, SENP3, SETD1A, SH3BP4, SH3PXD2A, SH3PXD2B, SKI,
SLC12A4, SLC24A5, SLC39A7, SLC4A2, SLC7A8, SMG5, SMO, SORT1, SOX10, SPINDOC, SPTBN1, SRCAP, STRN4, SUPT6H, SYDE1, TANC1, TAOK2, TBC1D16, TBC1D9B, TBX2, TEAD1, TEAD3, TFAP2A, TICRR, TIMP2,
TJP1, TMEM63B, TNPO2, TRIM28, TRRAP, TSPAN9, TTYH3, TYR, TYRP1, UBE3C, UBFD1, UBQLN4, UBR4, USP22, VAT1, WFS1, WWC2, ZBTB12, ZC3H7B, ZCCHC14, ZNF358, ZNF503, ZNF664, ZNF703, ZNF768
